Organism: Arabidopsis thaliana
Source: AGRIS AtRegNet

Unconfirmed direct targets, activated, PMID 25265867 (1):
- VND7 (vascular related NAC-domain protein 7)

Transcription factor: HB-8 (AT4G32880)
